MP:0005517 decreased liver regeneration
Mus musculus, Enrichr library MGI Mammalian Phenotype 2017

Set type: genes associated with a phenotype

Genes (15):
Ccndbp1, Fah, Il6, Nfe2l2, REG1A, Cav1, Cebpb, Pcsk9, Igfbp1, Mgat3, Egr1, Slc39a14, C3, Timp3, Nme1
